Myeloid cells, Brain
Mus musculus, singleCellBase

Subtypes: Neutrophils, Monocytes; Monocytes/macrophages
Papers: Ubiquitin Ligase COP1 Suppresses Neuroinflammation by Degrading c/EBPbeta in Microglia | Cxcr4-expressing leukocytes are necessary for neurofibroma formation in mice | Cxcr3-expressing leukocytes are necessary for neurofibroma formation in Mouse | Microglial Function Is Distinct in Different Anatomical Locations during Retinal Homeostasis and Degeneration | Redefining the heterogeneity of peripheral nerve cells in health and autoimmunity
Tissue: Brain

Markers, PMID 32795415 (2):
Msrb1, S100a6

Markers, PMID 30728335 (6):
- Ccl9 (C-C motif chemokine ligand 9)
- Ccr2 (C-C motif chemokine receptor 2)
- Irf8 (interferon regulatory factor 8)
- Hmgb1 (high mobility group box 1)
- Ly6e (lymphocyte antigen 6 family member E)
- Spi1 (Spi-1 proto-oncogene)

Markers, PMID 30728355 (6):
Ccl9, ly6θ, Hmgb1, Lrf8, Crc2, Spil

Markers, PMID 30850344 (3):
- Ccr2 (C-C motif chemokine receptor 2)
- Lyz2 (lysozyme 2)
- Mrc1 (mannose receptor, C type 1)

Markers, PMID 32295886 (1):
- Lyz2 (lysozyme 2)

Markers, PMID 33054973 (3):
- Csf1r (colony stimulating factor 1 receptor)
- Itgam (integrin alpha M)
- Cx3cr1 (C-X3-C motif chemokine receptor 1)
